Organism: Homo sapiens
Source: Alliance of Genome Resources disease annotations
Evidence codes: IAGP association of genotype and phenotype

Associated genes (1):
- TRPM7 (transient receptor potential cation channel subfamily M member 7): implicated, IAGP; IAGP PMID:16051700

Shown not to apply (1):
- TRPM7 : not implicated, IAGP PMID:19405049

Disease: amyotrophic lateral sclerosis-parkinsonism/dementia complex 1
A neurodegenerative disease characterized by chronic, progressive amyotrophic lateral sclerosis and parkinsonism-dementia. Susceptibility to this disease is influenced by heterozygous mutation in TRPM7 on 15q21.2.
Identifier: DOID:0111246
Synonyms: ALS-PDC; amyotrophic lateral sclerosis, Guam form; AMYOTROPHIC LATERAL SCLEROSIS-PARKINSONISM-DEMENTIA COMPLEX; amyotrophic lateral sclerosis, parkinsonism, dementia complex of Guam; Amyotrophic lateral sclerosis-parkinsonism-dementia of Guam syndrome; Guam disease
Parent terms: is a dementia; is a Parkinson's disease; is a amyotrophic lateral sclerosis
